NEDD8 transferase activity
Xenopus laevis, Gene Ontology annotations

Catalysis of the transfer of NEDD8 from one protein to another via the reaction X-NEDD8 + Y = Y-NEDD8 + X, where both X-NEDD8 and Y-NEDD8 are covalent linkages.

Identifier: GO:0019788
Parent terms: is a ubiquitin-like protein transferase activity
Child terms with annotated genes: NEDD8 conjugating enzyme activity (4); NEDD8 ligase activity (3)
Aspect: molecular function
Evidence codes: IEA electronic annotation; ISS sequence or structural similarity

Genes annotated directly (3):
- ube2f.L (ubiquitin conjugating enzyme E2F (putative) L homeolog): enables, IEA
- ube2f.S (ubiquitin conjugating enzyme E2F (putative) S homeolog): enables, IEA
- ube2m.L (ubiquitin conjugating enzyme E2M L homeolog): enables, ISS

Further genes annotated to more specific terms (4):
rnf7.L, rbx1.S, rbx1.L, ube2m.S
